# C20orf202

Organism: Homo sapiens
Source: miEAA, NPInter mature

microRNAs (18):
hsa-miR-509-3-5p, hsa-miR-620, hsa-miR-202-3p, hsa-miR-3183, hsa-miR-3166, hsa-miR-509-3p, hsa-miR-4290, hsa-miR-138-1-3p, hsa-miR-1226-3p, hsa-miR-942-5p, hsa-miR-183-3p, hsa-miR-663b, hsa-miR-328-3p, hsa-miR-1270, hsa-miR-493-3p, hsa-miR-4254, hsa-miR-1324, hsa-miR-4293
